Structure: primary segmental tracheal branch primordium
Species: Drosophila melanogaster
Database: Alliance of Genome Resources curated wild-type expression
Description: Primordium that develops into a primary trachea.
Identifier: FBbt:00017011
Synonyms: P1 SegTra
Parent terms: is a developing embryonic structure; is a primordium; part of late extended germ band embryo; part of dorsal closure embryo
Child terms with annotated genes: tracheal dorsal trunk anterior branch primordium (2); tracheal dorsal trunk posterior branch primordium (2); tracheal lateral trunk anterior branch primordium (2); tracheal lateral trunk posterior branch primordium (2); tracheal transverse connective primordium (2); dorsal tracheal branch primordium (3); spiracular tracheal branch primordium (1); ganglionic tracheal branch primordium (3); visceral tracheal branch primordium (12)

Genes expressed here (9):
- Cda4 (Chitin deacetylase-like 4): (embryonic stage 12, RNA in situ); (embryonic stage 11, RNA in situ)
- Cht10 (Chitinase 10): (embryonic stage 12, RNA in situ); (embryonic stage 11, RNA in situ)
- CG11905 (uncharacterized protein): (embryonic stage 12, RNA in situ); (embryonic stage 11, RNA in situ)
- CG16786 (uncharacterized protein): (embryonic stage 12, RNA in situ); (embryonic stage 11, RNA in situ)
- CG31523 (uncharacterized protein): (embryonic stage 12, RNA in situ); (embryonic stage 11, RNA in situ)
- CG16959 (uncharacterized protein): (embryonic stage 12, RNA in situ); (embryonic stage 11, RNA in situ)
- CG3777 (uncharacterized protein): (embryonic stage 12, RNA in situ); (embryonic stage 11, RNA in situ)
- wgn (wengen): (embryonic stage 12, RNA in situ); (embryonic stage 11, RNA in situ)
- obst-A (obstructor-A): (embryonic stage 11, RNA in situ); (embryonic stage 12, RNA in situ)

Further genes annotated to more specific terms (11):
- aft (adrift)
- btl (breathless)
- CG6847 (uncharacterized protein)
- dysf (dysfusion)
- fj (four-jointed)
- form3 (formin 3)
- kni (knirps)
- robo2 (roundabout 2)
- sn (singed)
- trh (trachealess)
- wdp (windpipe)
